Organism: Homo sapiens
Source: GenCC gene-disease validity submissions

Genes (1):
- RNASEH2C (ribonuclease H2 subunit C): definitive (autosomal recessive, ClinGen) PMID:16845400 PMID:22802351

Disease: RNASEH2C-related type 1 interferonopathy
Identifier: MONDO:0700258
